Therapeutic Target Database, clinical trial target

Drugs by highest clinical status
Phase 2: QGC-001 (inhibitor)
Investigative: PMID10602705C40 (inhibitor); EC33 (inhibitor); KELATORPHAN (inhibitor)

Function: Appears to have a role in the catabolicpathway of the renin-angiotensin system. Probably plays a role in regulating growth and differentiation of early B-lineage cells.
EC number: EC 3.4.11.7
Class: Peptidase
Synonyms: ENPEP; EAP; Differentiation antigen gp160; Aminopeptidase A; APA
Gene: ENPEP
Target: Glutamyl aminopeptidase (ENPEP)
